Transcription factor: E4F1 (E4F transcription factor 1)
Species: Homo sapiens
Database: ChEA3 tissue library, prostate
Content: genes co-expressed with the factor in samples of this tissue

Co-expressed genes (300):
RHOT2, TELO2, PIGQ, FAAP100, DUS1L, RAB40C, BRF1, WDR90, BRAT1, EDC4, CAPN15, SSBP4, MTA1, NUBP2, SBF1, FZR1, ULK3, TAOK2, ZNF598, TOP3B, HDAC10, STK11, UPF1, GRK2, TBL3,
WDR81, AXIN1, TEPSIN, ANAPC2, CEP170B, DHX34, THOP1, PACS2, AKT1, PHRF1, BTBD2, CHTF18, SLC38A10, LRRC45, RABL6, RFNG, PWWP2B, HMG20B, FBF1, PFKL, CSNK1G2, SCAF1, MAP2K2, TMEM259, OGFR,
POLRMT, WDR24, TAF1C, QTRT1, LIME1, TBC1D10B, HIP1R, UCKL1, FLYWCH1, SELENOO, SNAPC4, ARMC5, MCRIP2, RNF40, LMF2, ASPSCR1, CORO1B, ZNF282, CACTIN, NDOR1, INTS1, ROGDI, XAB2, FKBP8, MTG1,
ZNF205, ARHGAP33, ZNF512B, FBXL19, REXO1, PIEZO1, DUS3L, MBD3, ARHGDIA, CLCN7, HGS, CTBP1, PKD1P1, DECR2, TRABD, PIDD1, OGFOD3, GPS1, ARRDC1, RNF31, IRF2BP1, CTU2, CENPT, RPUSD1, UNKL,
CXXC1, DIPK1B, CC2D1A, MYBBP1A, GET4, GTPBP6, RP13-608F4.5, RANBP3, EML3, SGSM3, NPRL3, FLYWCH2, ANKRD13D, ELMO3, SPHK2, TMEM129, SPPL2B, LLGL2, USP20, INPPL1, PTOV1, SH3GLB2, AGAP3, RAB11FIP3, PCNX3,
TAFAZZIN, GNA11, VPS9D1, CAMSAP3, MAP3K10, TSC2, FBRSL1, FBRS, RHBDD3, KLC2, MAP1S, CTB-50L17.10, UBXN6, PTDSS2, UBALD1, HAGHL, TSEN54, ATP13A1, ZNF335, SPATA2L, ULK1, ENKD1, XRCC3, USF2, ZNF787,
NSMF, FCSK, NELFA, TAB1, ABHD17A, SLC66A2, KMT5C, MIGA2, VPS51, RASSF7, NME3, EHMT2, ARVCF, FBXO31, DPP7, FBXW5, NEURL4, CAMTA2, TRIM65, NR2F6, GMEB2, ZNF316, PGAP6, URAHP, LRSAM1,
LZTR1, ARFGAP1, TP53I13, TRAF7, GPSM1, ZNF213, ZNF768, KATNB1, MAPK12, CHMP6, EME2, NOXA1, SH2B1, TBCD, RP11-958N24.1, ARFGAP2, ABHD16B, NMRAL1, PCED1A, PELP1, GTPBP3, CASKIN2, FPGS, PACSIN3, LZTS2,
LRP5, COPE, PICK1, SIGIRR, CDAN1, CFAP410, PPP6R2, DDX54, HSF1, MAP3K11, RABEP2, TUBGCP2, ZNF446, PKD1, KCTD13, GIT1, DOT1L, RNF126, NECAB3, RPTOR, SLC33A2, ZNF784, PRR22, TSSC4, ZNF668,
EPS8L2, MED25, PLXNB2, DAZAP1, STRN4, PKD1P6, EVPL, BCR, PPP1R37, POLL, CSNK1D, RUSF1, NPEPL1, ADAT3, DRC4, CDC42BPG, MUS81, ESRP2, CIAO3, DHX30, DGKZ, SIRT7, DNASE1L2, CLUH, AMDHD2,
DNM2, PPP2R3B, SETD1A, YJU2B, SCYL1, LMF1, MPG, MAP2K7, SCRN2, TMEM184A, FAM3A, CSK, TUBGCP6, LRP3, CLBA1, TPRN, ARMC6, PIAS4, IDUA, RP11-45M22.4, MCRIP1, TIGD5, SIRT6, DEAF1, JAG2,
NPDC1, GLI4, CEP131, PNKP, ZNF358, NELFB, SLC2A4RG, POLG, TAF6L, MRPS26, TEDC1, DAPK3, PKP3, GIGYF1, MVK, LRCH4, SGSM2, TRAF4, MAN2A2, PAGR1, ZDHHC8, ZNF444, RTEL1-TNFRSF6B, CORO7, CYBC1
